Organism: Homo sapiens
Source: miEAA, NPInter mature

microRNAs (110):
hsa-miR-100-3p, hsa-miR-1182, hsa-miR-1183, hsa-miR-1226-3p, hsa-miR-1236-3p, hsa-miR-1256, hsa-miR-1258, hsa-miR-126-3p, hsa-miR-1265, hsa-miR-1270, hsa-miR-1276, hsa-miR-128-3p, hsa-miR-1283, hsa-miR-1297, hsa-miR-1298-5p, hsa-miR-130a-3p, hsa-miR-130b-3p, hsa-miR-136-3p, hsa-miR-138-2-3p, hsa-miR-146a-3p, hsa-miR-147a, hsa-miR-155-3p, hsa-miR-181a-3p, hsa-miR-181b-5p, hsa-miR-181c-3p,
hsa-miR-181d-5p, hsa-miR-182-3p, hsa-miR-190a-5p, hsa-miR-190b-5p, hsa-miR-197-3p, hsa-miR-200a-3p, hsa-miR-200b-3p, hsa-miR-205-3p, hsa-miR-21-3p, hsa-miR-214-3p, hsa-miR-218-1-3p, hsa-miR-23a-3p, hsa-miR-23b-3p, hsa-miR-23c, hsa-miR-26a-2-3p, hsa-miR-26b-3p, hsa-miR-27a-3p, hsa-miR-27b-3p, hsa-miR-28-3p, hsa-miR-2909, hsa-miR-299-3p, hsa-miR-29a-3p, hsa-miR-29b-2-5p, hsa-miR-29c-3p, hsa-miR-302a-3p,
hsa-miR-3065-3p, hsa-miR-3139, hsa-miR-3142, hsa-miR-3148, hsa-miR-3155a, hsa-miR-3163, hsa-miR-3173-3p, hsa-miR-3190-5p, hsa-miR-323a-3p, hsa-miR-324-3p, hsa-miR-33a-3p, hsa-miR-340-3p, hsa-miR-369-3p, hsa-miR-374a-3p, hsa-miR-374b-3p, hsa-miR-377-3p, hsa-miR-410-3p, hsa-miR-421, hsa-miR-4272, hsa-miR-4275, hsa-miR-4304, hsa-miR-4307, hsa-miR-4465, hsa-miR-484, hsa-miR-488-3p,
hsa-miR-493-3p, hsa-miR-501-3p, hsa-miR-511-5p, hsa-miR-520d-3p, hsa-miR-524-3p, hsa-miR-532-3p, hsa-miR-541-3p, hsa-miR-542-3p, hsa-miR-548c-3p, hsa-miR-548g-3p, hsa-miR-548s, hsa-miR-548u, hsa-miR-568, hsa-miR-582-3p, hsa-miR-587, hsa-miR-590-3p, hsa-miR-620, hsa-miR-625-3p, hsa-miR-627-5p, hsa-miR-628-3p, hsa-miR-641, hsa-miR-646, hsa-miR-651-5p, hsa-miR-653-5p, hsa-miR-654-3p,
hsa-miR-656-3p, hsa-miR-7-1-3p, hsa-miR-7-2-3p, hsa-miR-708-3p, hsa-miR-761, hsa-miR-767-3p, hsa-miR-888-3p, hsa-miR-9-3p, hsa-miR-924, hsa-miR-942-5p

microRNA set: ZIC5
